# PROL1

Organism: Homo sapiens
Source: Harmonizome dataset Pathway Commons Protein-Protein Interactions
Set type: interacting protein
Association: protein-protein associations from low-throughput or high-throughput protein-protein interaction data
Measurement: association by data aggregation

proline rich, lacrimal 1. This gene encodes a member of the proline-rich protein family. The encoded protein has multiple proposed functions, including roles in pain suppression, penile erection, and protection of the eye surface. The QRFSR pentapeptide, known as opiorphin, is derived from the N-terminal of this protein. Opiorphin inhibits the enkephalin-inactivating peptidases neprilysin and aminopeptidase N, and this activity is thought to reduce sensitivity to painful stimuli by effecting enkephalin-related activation of opioid-dependent pathways. Opiorphin may also act as an anti-depressant. Alternative splicing results in multiple transcript variants. [provided by RefSeq, Nov 2014] (NCBI Entrez Gene Database, 58503)

Genes (1):
- STATH (statherin)

Link: http://www.ncbi.nlm.nih.gov/gene/58503
